Organism: Homo sapiens
Source: Harmonizome dataset CCLE Cell Line Gene CNV Profiles
Set type: cell line
Association: gene-cell line associations by copy number variation of gene across cell lines
Measurement: copy number variation by microarray

High copy number (809):
TP53BP1, MAPDA, CCNDBP1, MAP1A, TTBK2, LCMT2, ADSS1, SNAP23, SOX17, AKT1, C14orf180, LRRC57, INF2, ZBTB42, VESTAR, SIVA1, EPB42, RP1, HAUS2, TGM7, MIR4710, UBR1, TMEM62, TGM5, CEP170B,
TMEM179, CDAN1, TUBGCP4, ZSCAN29, THBS1, STARD9, TERB2, DUOXA2, DUOX1, DUOXA1, FGF4, SHF, FGF3, OR52E4, DUT, CAPN3, ZNF106, GANC, FAM194C, IDO1, IDO2, LETM2, PLPP5, DDHD2, NSD3,
FSIP1, ELL3, EIF3J, EIF3J-DT, CTDSPL2, MIR147B, SLC30A4, COXFA4L3, MFAP1, SERF2-C15ORF63, HYPK, MIR1282, SERINC4, PDIA3, SERF2, CATSPER2P1, BLOC1S6, HMGN2P46, SQOR, GOLM2, PATL2, B2M, SPG11, GATM, AFG2B,
SLC28A2, LINC03042, PLEKHA2, NEUROD6, AQP1, GHRHR, ADCYAP1R1, GARS1, LOC401320, GGCT, NOD1, DKFZP586I1420, MIR550B1, MIR550A1, MTURN, ZNRF2, FKBP14, PLEKHA8, LINC00968, PENK, BPNT2, SCRN1, PRR15, CPVL, TRIL,
LOC100506497, CTXN2, SLC12A1, NDUFAF4P1, COPS2, SECISBP2L, MIR4716, FBN1, GALK2, WIPF3, RGL1, DUOX2, SNTG1, WDR76, PIN4P1, FRMD5, ZNRF2P1, LINC00997, MIR550A2, MIR550B2, DPY19L1P1, LSM5, UNC5D, LOC100130673, AVL9,
FGF19, LTO1, GABRA4, TRIM69, COMMD8, COX7B2, RP9, ATP10D, NBPF1, JAZF1-AS1, INMT, CRHR2, PPP1R17, MINDY4, INMT-MINDY4, ITPRID1, CREB5, LOC100132352, SLC24A5, MYEF2, EID1, SHC4, CEP152, CHN2, NT5C3A,
KBTBD2, RP9P, DPY19L2P3, ZNRF2P2, MIR550A3, PXDNL, LOC646762, ALK, TACC1, CCND1, PPIP5K1, GOLGA8IP, HOXA2, HOTAIRM1, HOXA1, TAX1BP1, JAZF1, SNX10, CBX3, KIAA0087, LINC02860, NFE2L3, HNRNPA2B1, SKAP2, LOC441204,
PDS5A, LOC401127, LIAS, SMIM14, UGDH, RPL9, UGDH-AS1, OSBPL3, NPY, GSDME, PALS2, CLK2P1, CCDC126, FAM221A, NUP42, TRA2A, RPS2P32, GPNMB, MALSU1, IGF2BP3, CYCS, NPVF, SPMIP4, FGFR1, LOC100506178,
IL6, TOMM7, SNORD93, BMPER, HYCC1, HOXA11, HOXA13, HOTTIP, HOXA11-AS, HOXA4, HOXA10, HOXA9, HOXA6, HOXA3, HOXA-AS3, MIR196B, HOXA10-HOXA9, HOXA10-AS, HOXA7, HOXA5, PDE1C, MIR148A, ARAP2, DTHD1, MIR4801,
SIGLEC14, MRGPRD, DNAJC27-AS1, UNC93B1, BBS9, MIR4691, ALDH3B1, NDUFS8, TCIRG1, CNGA1, NIPAL1, TXK, SLAIN2, FERD3L, FKBP9, TWIST1, UCHL1, NWD2, PTTG2, TMEM156, WDR19, MIR574, KLHL5, RFC1, FAM114A1,
KLB, AP5Z1, MIR4656, RPL23P8, FOXK1, SP4, CDCA7L, GABRB1, GLDN, AP4E1, DCAF13P3, MIR1266, SP8, BCL2L10, GNB5, GABRG1, HDC, SLC27A2, COXFA4, OCIAD2, OCIAD1, USP8, GABPB1-IT1, MIR4712, GABPB1-AS1,
GABPB1, ONECUT1, EVX1, HIBADH, PRPS1L1, SNX13, PGCKA1, ABCB5, ITGB8, NFXL1, CORIN, KLHL7-DT, RELL1, MRGPRF, LOC344967, TFAMP1, PSMG3-AS1, PSMG3, TMEM196, CHKA, ICA1, MACC1-AS1, MACC1, SLC10A4, ZAR1,
TBC1D1, KLF3-AS1, KLF3, TLR6, TLR1, TLR10, ZDHHC4, ZNF853, INTS15, ZNF12, GRID2IP, FAM220A, KDELR2, RAC1, CYTH3, DAGLB, PHF14, UBE2K, PGM2, PMS2CL, GUF1, GNPDA2, YIPF7, RAPGEF5, FAM227B,
FGF7, DTWD1, LYSMD2, TMOD2, LEO1, SCG3, TMOD3, DMXL2, MIR4713, TIPE3, CYP19A1, MYO5C, ARPP19, MAPK6, ATOSA, GABRA2, ATP8B4, CWH43, TMEM106B, SCIN, ARL4A, USP50, SPPL2A, TRPM7, KLHL7,
CRPPA-AS1, MIOS, RPA3, UMAD1, CHRNA9, RHOH, MIR4802, NSUN7, RBM47, N4BP2, SLC6A19, GLCCI1, APBB2, BZW2, MEOX2, CKMT1B, POLR1F, MIR3146, MRM2, NUDT1, MYO5A, SNX8, TJP2, TPCN2, TSPAN13,
ELFN1, INTS1, MAFK, TMEM184A, CHST12, MIR4655, EIF3B, MICALL2, MAD1L1, AGR2, PRKD1, PER3P1, AIMP2, EIF2AK1, USP42, CARD11, RADIL, PAPOLB, MMD2, RNF216P1, RBAKDN, RBAK-RBAKDN, RBAK, DNAH11, OCM,
SLC29A4, OR4E2, STK31, C1GALT1, ZNF839, STRC, RNF216-IT1, ANKMY2, SOSTDC1, TNRC18, RNF216, THSD7A, SLC6A18, NXPH1, FRYL, AMZ1, TTYH3, BRAT1, MIR4648, MIR339, LFNG, WDR72, AGR3, MYEOV, ACTB,
FSCN1, FBXL18, MIR589, PMS2, CRYBA1, PDGFA, FLJ44511, AHR, FOXG1, ZNF815P, WIPI2, LINC01551, LOC442497, FOXL3-OT1, CINP, ANKRD9, MIR4309, RCOR1, TECPR2, FAM20C, STEAP1B, COL28A1, NBPF10, LRRC72, VWDE,
MIR5586, ZFAND2A, UNCX, LOC100131257, TERT, GPR146, GPER1, LINC02693, KCTD8, DGKB, HDAC9, GET4, ADAP1, SUN1, PRKAR1B, DNAAF5, GNA12, MIR4523, NUFIP2, SNORD54, RPS20, CRPPA, RHOD, IQCE, ZNF185,
TMEM68, TAOK1, CHLSN, SBF1P1, LYN, CCDC88A, CYP2W1, COX19, CCZ1, LOC220729, TGS1, MYO18A, XKR4, MAP2K3, ZNF890P, TSLIG3B, CATSPER2, RASGRP1, SPRED1, LINC02694, SSH3, ANKRD13D, GRK2, CARNS1, PPP1CA,
TBC1D10C, POLD4, KDM2A, SEMA6D, TMCO5A, DOC2GP, GPR152, RPS6KB2, CORO1B, PTPRCAP, RAD9A, CLCF1, LOC100130987, CKMT1A, LOC654342, FCAR, GSTP1, NDUFV1, PITPNM1, AIP, CABP2, CDK2AP2, FHIT, CABP4, TMEM134,
CSNK1A1P1, CTTN, KATNBL1, GJD2, MIR4510, LOC145845, DPH6-DT, TEC, FADD, ANO1, MIR211, MTMR10, ETV1, FAN1, MIR548K, PPFIA1, KLF13, LOC283710, EMC7, PGBD4, TRPM1, NOP10, NUTM1, LPCAT4, EMC4,
SLC12A6, MEIS2, AVEN, UBE3A, CHRM5, CCZ1B, GOLGA6L7, TMCO5B, NSMCE3, HERC2P10, GGT8P, MIR3942, OTUD7A, SNORD115-44, SNORD115-45, SNORD115-42, SNORD115-47, SNORD115-48, LOC100289656, ANP32AP1, SNORD115-41, SNORD115-40, PDCD6IPP2, ZNF770, AQR,
CDIN1, ACTC1, WHAMMP2, GREM1, HERC2, MIR4715, SNORD115-1, TAPT1-AS1, SNORD115-28, SNORD115-33, SNORD115-38, SNORD115-37, SNORD115-23, SNORD115-34, SNORD115-20, SNORD115-24, SNORD115-22, SNORD115-26, SNORD115-25, SNORD115-39, SNORD115-35, SNORD115-30, PWAR4, SNORD115-14, SNORD115-27,
SNORD115-16, SNORD115-18, SNORD115-19, SNORD115-13, SNORD115-17, MIR4486, ZBED11, NAV2-AS4, TAPT1, ZNF518B, GOLGA8B, E2F8, CSRP3, NAV2-AS5, ZDHHC13, MRGPRX2, FGFBP2, FGFBP1, MIR548I2, TJP1, SNORD115-2, PWAR1, SNHG14, FBXL5, TRIP13,
ATP10A, LINC00929, ENTREP2, GABRA5, QDPR, CLRN2, SNORD115-31, SNORD115-15, SNORD115-32, SNORD115-21, MIR4694, LOC100126784, BST1, DRD5, C1QTNF7, OCA2, CD38, NCAPG, DCAF16, SCG5, SNORD116-7, SNORD116-2, SNORD116-5, SNORD116-8, SNORD116-6,
SNORD116-9, SNORD116-3, SNORD116-19, SNORD116-10, SNORD116-18, SNORD116-29, SNORD116-11, SNORD116-13, SNORD116-20, SNORD116-25, SNORD116-26, SNORD116-14, SNORD116-22, SNORD116-23, SNORD116-28, SNORD116-27, SNORD116-21, SNORD116-24, SNORD116-12, SNORD116-15, SNORD116-16, SNORD116-17, SNORD116-4, SNORD116-1, SNORD108,
SNORD64, PWARSN, SNORD107, PWAR5, LINC01085, APBA2, MIR572, HS3ST1, CLNK, MED28, FAM184B, DBX1, BRD9, LOC100506688, NKD2, MIR4635, HSP90AB2P, MIR4798, FMN1, LCORL, GABRB3, CC2D2A, CPEB2, CPEB2-DT, NPAP1,
SNURF, LOC728323, LDB2, LOC100128714, HTRA3, LINC01096, LINC01097, NKX3-2, MIR5091, FLJ36777, GRPEL1, LOC100129931, CFAP184, TADA2B, MIR4454, AFAP1-AS1, AFAP1, DPH6, TBC1D14, MIR3138, PSAPL1, PROM1, KMT5B, PWRN1, GPR78,
SH3TC1, ACOX3, HERC2P9, TRMT44, MIR378D1, LINC01587, EVC2, ACTR3BP2, SLC6A5, CEP72, RAB28, NOTCH2NLA, WDR1, LOC285484, WFS1, LOC650293, HMX1, JAKMIP1, ABLIM2, SNORD115-3, HTATIP2, EVC, SNORD115-4, SNORD115-6, FAM133DP,
C11orf24, CPZ, BLOC1S4, S100P, MRFAP1L1, SNORD115-7, LOC93622, MAN2B2, MRFAP1, SNORD115-8, SNORD115-11, SNORD115-36, SNORD115-29, SNORD115-43, BOD1L1, SNORD115-10, RCE1, LRFN4, MRPL42P5, OR5P3, PHOX2B, KNSTRN, RIC3, LMO1, MIR4274,
LOC100505912, MAGEL2, PHGR1, DISP2, OR52E6, OR52N2, FANCF, GPR176, TUB, EIF3F, NLRP10, OR10A6, OR10A3, LRP5, SNRPN, OR5E1P, NSG1, TOP6BL, SNORD115-5, SNORD115-9, SNORD115-12, PRMT3, CCDC9B, ANKRD63, SRP14,
EIF2AK4, MSX1, CYTL1, IVD, CRMP1, STX18, BAHD1, CHST14, KCNIP4-IT1

Low copy number (740):
EHD1 MYL12B CDC42BPG SERPINH1 RPS6KA4 MIR1237 SLC22A11 BAD SLC22A12 GPR137 TRMT112 CATSPERZ RASGRP2 CCDC88B PRDX5 ESRRA KCNK4 NRXN2 LOC283214 MOGAT2 WNT11 DGAT2 THAP12 UCP2 MIR139
UCP3 DNAJB13 PGM2L1 ARAP1 STARD10 ATG16L2 MIR4692 P4HA3 COA4 P2RY6 MIR4696 PPME1 RELT MRPL48 FAM168A LIPT2 KCNE3 TPBGL OR2AT4 PLEKHB1 POLD3 MIR326 ARRB1 RPS3 SNORD15B
SNORD15A KLHL35 GDPD5 NEU3 RNF169 SPCS2 COLEC12 IGHMBP2 MRPL21 PAAF1 MAP4K2 SF1 PYGM FLJ42102 KRTAP5-8 KRTAP5-10 KRTAP5-9 KRTAP5-11 KRTAP5-7 DHCR7 NADSYN1 H2BC3 H3C3 FCHSD2 XRRA1
CLPB B3GNT6 TSKU FYB1 SLC4A10 MIR192 MIR194-2 MEN1 TOX METTL2B PLCB3 SHANK2-AS1 MAP6 PDE2A C2CD3 ARHGEF17 P2RY2 RAB6A SLCO2B1 MIR3664 FAM76B CEP57 CHRDL2 RPL23AP64 FOXR1
MIR4492 UPK2 CAPN5 EMSY ZNF804A PCF11 SNORA70E DDIAS RAB30-DT FAM181B RAB30 PRCP ATG2A LOC284009 UVRAG PRDM11 SLC9A3-OT1 MIR4456 EXOC3-AS1 EXOC3 SLC9A3 LRRC14B FOCAD IZUMO1R HEPHL1
MED17 VSTM5 TAF1D SCARNA9 SNORD5 SNORA25 SNORA8 SNORA1 SNORA40 SNORA32 SNORD6 MIR1304 SNORA18 VPS11 HMBS C2CD2L DPAGT1 H2AX HYOU1 SLC37A4 RPS25 MIR3656 TRAPPC4 CENATAC DDX6
ARCN1 GUCY2EP LRRC32 BKGD ACER3 ANKRD42 MIRLET7A2 MIR100 NHERF4 NLRX1 ABCG4 HINFP ZMAT4 TTC36 TMEM25 MPZL2 CD3E CD3D UBE4A CD3G ATP5MG LOC100131626 ANKRD49 MRE11 PIWIL4
KDM4D CWC15 KDM4E SRSF8 ARHGAP39 FER1L4 ST6GALNAC5 MIR4300 PDCD6 AHRR PLEKHG4B HIKESHI EED CCDC81 GPR83 PANX1 MIR548AL FZD4 OR7E2P MTMR2 CEP295 MIR4493 CCDC89 LOC341056 HSPA8
BSX CRTAM CLMP TREH PHLDB1 CXCR5 BCL9L PRSS23 ZNF804B DRC12 BLID MIR125B1 THY1 C1QTNF5 RNF26 MFRP USP2-AS1 USP2 MCAM IFT46 BACE1-AS BACE1 CEP164 MPZL3 SCN2B
FXYD6 IL10RA RNF214 SCN4B PCSK7 TAGLN LOC100652768 C11orf97 AMOTL1 SIDT2 LOC100130298 TLCD5 TRIM29 OAF LOC649133 POU2F3 TBCEL JHY LOC100506368 PICALM NAALAD2 CHORDC1 OR8D4 OR6X1 OR4D5
OR6T1 TMEM126A TMEM126B CREBZF TMEM225 OR6M1 OR10S1 VWA5A OR8G2P JRKL CCDC82 EPB41L4B OR10G9 OR10G4 CBL MIR100HG FXYD6-FXYD2 FXYD2 APOA4 CXADRP3 OR8B2 OR8D2 OR8B8 OR8B3 OR8G5
OR8B4 OR8G1 OR8D1 FYRD1 PANX3 SIAE OR8B12 HEPACAM HEPN1 OR8A1 SPA17 ESAM VSIG2 NRGN TMEM135 MIR3156-2 APOA5 ZPR1 SC5D TRIM77 KMT2A NDC80 STPG4 LINC00470 ADCYAP1
TYMS CLUL1 TYMSOS CETN1 TECTA SDCBP NSMAF MIR4490 ZNF202 OR10G7 OR10G8 MGAM SESN3 ANKRD20A5P SLC36A4 CCDC15 FUT4 JAML CYP4F35P SIK3-IT1 APOC3 TMEM218 PAFAH1B2 POTEC ROBO4
MSANTD2 NAPG VAPA CYP4F11 FEZ1 BUD13 LRRC30 SMCHD1 CBX3P2 PUS3 HYLS1 YES1 PATE4 STT3A CHEK1 ACRV1 PATE2 PATE1 PATE3 SDHA CCDC127 METTL4 TRIM64 KIRREL3-AS3 MIR3167
CEP76 AFG3L2 CIDEA TUBB6 PSMG2 PTPN2 CHMP1B MIR4526 SYTL2 CA8 MTNR1B TWSG1 RALBP1 NDUFV2 NECTIN1 APOA1 RPUSD4 RAB12 SRPRA SIRAL1 FOXRED1 ENDOD1 GSEC DDX25 FOLH1B
JRKL-AS1 PTPN5 ROBO3 TXNDC2 PPP4R1 CLSTN1 LINC00900 LOC100192426 LINC00668 LINC00526 MYL12A EI24 DLGAP1-AS1 SPIRE1 PRELID3A SEH1L MPPE1 MIR5190 LDLRAD4-AS1 LPIN2 LOC727896 ASPH MIR4470 GRAMD1B TRIM49C
KIRREL3-AS2 MYOM1 ST3GAL4 TIRAP DCPS MC2R ZNF519 MC5R RAB2A DLGAP1-AS3 CEP192 ADAMTS15 ZBTB44 ST14 APLP2 NFRKB TMEM45B MTCL1 PRDM10-DT PRDM10 ARHGAP28 AKAIN1 SENCR KCNJ1 CEP128
MIR3976 TMEM200C FLI1 ZBTB14 TGIF1 CDON GNAL MIR4317 CHRNA6 THAP1 MIR4469 UBTFL1 CCDC83 DKK4 VDAC3 DEUP1 APCDD1 ANKRD12 MIMS1 KCNJ5-AS1 TMPRSS13 LINC00667 CHD7 SIK3 ARHGEF12
ANKRD30B DLGAP1-AS5 TYR EPB41L3 POLB RNF170 USP14 THOC1 EMILIN2 SMIM19 FAT3 RNMT ARHGAP32 KAT6A KCNJ5 POTEA FNTA HGSNAT POMK MAML2 SNX19 PIEZO2 RAB31 NOX4 MSANTD4
C11orf87 LOC643923 LOC100132078 CEP126 ANGPTL5 SLN ALKBH8 CFAP300 AASDHPPT CHRNB3 SLC37A2 HOOK3 AP3M2 TMEM123 MMP8 MMP1 MMP10 MMP27 MMP3 WTAPP1 MMP20 BARX2 MIR4491 SLC35F2 GOT1L1
TMPRSS4 ZNF703 LOC728024 POGLUT3 ACAT1 SHANK2 CASP12 CASP4 NCAPG2 PLPBP ERLIN2 SPATA19 ADAMTS8 MIR3920 GINS4 RBBP8 MIR4741 ARHGAP42 CARD16 DDI1 FDX1 ARHGAP20 RDX ENOSF1 ELMOD1
LAYN MIR34B MIR34C HOATZ KBTBD3 SLC20A2 SMCO4 BIRC2 BIRC3 MMP12 ACAD8 THYN1 JAM3 VPS26B POU2AF1 MIR486-1 NKX6-3 PLAT BRF2 RAB11FIP1 ATM POU2AF2 COLCA1 NPAT PCDH9
CUL5 DDX10 CASP1 ADGRA2 CARD17P CARD18 ROCK1P1 POU2AF3 PIH1D2 TEX12 NKAPD1 IL18 GOLGA7 FDXACB1 CRYAB C11orf52 DLAT DIXDC1 LAMA1 HSPB2 HSPB2-C11orf52 IKBKB B3GAT1 ZC3H12C ALG9
PPP2R1B MMP13 DCUN1D5 NCAPD3 GLB1L3 MMP7 BTG4 C11orf65 CASP5 MIR4697 IGSF9B MIR4693 BCO2 PLET1 TIMM8B SDHD PTS CFAP68 ANKK1 NCAM1-AS1 TMPRSS5 SFRP1 TPSG1 SORL1 CLVS1
MIR4301 LOC643733 SIK2 CLDN25 GLB1L2 TP53AIP1 RAB39A YAP1 GRIA4 EXPH5 MYOM2 TTC12 TCIM NXPE2 CADM1 UBASH3B ZW10 HTR3A USP28 ASAP1 HTR3B DSCAML1 REXO2 FLJ39080 MIR2052
LOC100128239 NXPE4 FAM66E CCNE1 KCNU1 SMIM35 MIR3976HG TENM4 C18orf61 CACNA1H B3GAT1-DT NNMT MIR5681A MIR5681B GPAT4 CABLES1 GDAP1 GUCY1A2 C11orf71 PI15 NXPE1 RBM7 ZBTB16 TERF1 HNF4G
DRD2 ZFHX4-AS1 LOC440040 RPH3AL NCOA7 LDLRAD4 NCAM1 PDGFD PEX2 SBSPON KIRREL3 ASTN2 TRPC6 PKNOX2 MSC GRIK4 TRPA1 LOC392232 RNF122 MAK16 TTI2 DUSP26 CRISPLD1 ETS1 PTPRM
LOC100132891 PGR JPH1 LINC01387 ZFHX4 CA10 DYNC2H1 PPP2CB UBXN8 TRAM1 MYBL1 VXN GSR RRS1-DT RBPMS-AS1 TRIM55 CRH LINC00967 NRG1-IT3 MIR3148 SARAF MBOAT4 LINC00589 TEX15 PRDM14
ADHFE1 RRS1 LINC01299 RBPMS KIF26B DEFB134 PURG LEPROTL1 LOC401463 BHLHE22 LINC00251 LOC286190 LACTB2 LINC02209 DCTN6 TAF4 DUSP4 EXTL3 MIR4288 INTS9 LOC286189 SMIM18 DNAJC5B ARMC1 MIR4287
ESCO2 SLCO5A1 SULF1 ANK1 EID3 TXNRD1 CYP7B1 POFUT3 PNOC MIR3622A MIR3622B CLU PBK FZD3 FGL1

Gene list: SNU761
cell line derived from liver (Cancer Cell Line Encyclopedia)
